microRNA set: regulation of ventricular cardiac muscle cell membrane depolarization (GO:0060373)
Species: Mus musculus
Database: miEAA, GO Annotations mature

microRNAs (1):
mmu-miR-1a-3p
